Pyle disease
Homo sapiens, GenCC gene-disease validity submissions

Identifier: MONDO:0009943

Genes (1):
- SFRP4 (secreted frizzled related protein 4): moderate (autosomal recessive, Ambry Genetics); strong (autosomal recessive, Labcorp Genetics (formerly Invitae)) PMID:27355534; supportive (autosomal recessive, Orphanet) PMID:27355534; strong (autosomal recessive, PanelApp Australia) PMID:27355534 PMID:31239337
